# PMC2741134__F2

Organism: Homo sapiens
Source: Harmonizome dataset PFOCR Pathway Figure Associations 2024
Set type: pathway
Association: protein-pathway associations extracted from figures in published literature
Measurement: association by literature curation

Inteferons pen the JAK-STAT pathway (Pathway Figure Optical Character Recognition, )

Genes (9):
- IFNAR1 (interferon alpha and beta receptor subunit 1)
- IFNAR2 (interferon alpha and beta receptor subunit 2)
- IFNGR1 (interferon gamma receptor 1)
- IFNGR2 (interferon gamma receptor 2)
- JAK1 (Janus kinase 1)
- JAK2 (Janus kinase 2)
- STAT1 (signal transducer and activator of transcription 1)
- STAT2 (signal transducer and activator of transcription 2)
- TYK2 (tyrosine kinase 2)

Study: PMC2741134
Link: https://pfocr.wikipathways.org/figures/PMC2741134__F2.html
